microRNA set: ABCB7
Species: Homo sapiens
Database: miEAA, miRTarBase mature

microRNAs (64):
- hsa-miR-1-3p
- hsa-miR-10a-5p
- hsa-miR-1292-3p
- hsa-miR-148b-3p
- hsa-miR-150-5p
- hsa-miR-16-5p
- hsa-miR-17-3p
- hsa-miR-1827
- hsa-miR-195-5p
- hsa-miR-25-5p
- hsa-miR-26a-5p
- hsa-miR-30c-1-3p
- hsa-miR-30c-2-3p
- hsa-miR-3127-3p
- hsa-miR-3192-5p
- hsa-miR-3929
- hsa-miR-4252
- hsa-miR-4327
- hsa-miR-4478
- hsa-miR-4495
- hsa-miR-4537
- hsa-miR-4649-3p
- hsa-miR-4695-5p
- hsa-miR-4722-5p
- hsa-miR-4762-5p
- hsa-miR-4768-3p
- hsa-miR-4793-3p
- hsa-miR-485-5p
- hsa-miR-508-5p
- hsa-miR-548a-3p
- hsa-miR-548ag
- hsa-miR-548ai
- hsa-miR-548ar-3p
- hsa-miR-548az-3p
- hsa-miR-548ba
- hsa-miR-548e-3p
- hsa-miR-548f-3p
- hsa-miR-5582-3p
- hsa-miR-5692a
- hsa-miR-570-5p
- hsa-miR-605-5p
- hsa-miR-6512-3p
- hsa-miR-661
- hsa-miR-665
- hsa-miR-6720-5p
- hsa-miR-6731-5p
- hsa-miR-6749-3p
- hsa-miR-6756-3p
- hsa-miR-6788-5p
- hsa-miR-6808-5p
- hsa-miR-6814-5p
- hsa-miR-6832-3p
- hsa-miR-6840-3p
- hsa-miR-6849-3p
- hsa-miR-6878-5p
- hsa-miR-6884-5p
- hsa-miR-6893-5p
- hsa-miR-7160-5p
- hsa-miR-766-3p
- hsa-miR-7703
- hsa-miR-8085
- hsa-miR-888-5p
- hsa-miR-935
- hsa-miR-940
